Gene set: insulin receptor signaling pathway (GO:0008286)
Species: Caenorhabditis elegans
Database: WormEnrichr library GO Biological Process AutoRIF Predicted zscore
Set type: genes predicted for the term from their co-expression with genes already linked to it

Genes (200):
twk-17 egl-10 arcp-1 nlp-8 mpz-1 frm-8 egl-8 prhg-1 cha-1 amt-3 unc-41 ncr-1 cal-4 shk-1 snt-4 kin-29 unc-64 unc-104 glb-24 lev-10 kin-2 madd-4 nlp-1 eat-4 unc-13
gbb-1 kcc-2 dop-5 npr-28 lgc-50 hif-1 mef-2 tyra-3 nep-21 ckk-1 unc-58 daf-5 camt-1 kvs-3 F54G2.1 ZC581.9 pdf-1 nrsn-1 ptl-1 tpa-1 unc-73 ZK265.7 plc-1 cpna-5 lin-18
frpr-5 F46G10.2 ceh-18 unc-80 exp-2 dop-1 cdka-1 unc-10 C26D10.6 ida-1 tag-180 tax-6 nca-2 gpa-7 T12A7.2 VM106R.1 shl-1 kcnl-2 dlk-1 cmk-1 gpa-3 marc-5 nrx-1 dgk-5 rbf-1
aex-3 F28E10.1 slo-2 glc-3 pde-1 gar-2 nhr-40 bam-2 lgc-39 lim-9 frm-3 pef-1 mgl-2 F32B5.7 pitp-1 unc-77 seb-3 unc-18 slo-1 gbb-2 unc-36 unc-49 gfrl-1 unc-103 R05G6.10
F20D6.8 atln-2 cest-19 nep-11 olrn-1 ilcr-1 sipa-1 unc-1 ccb-1 nep-26 egl-2 unc-14 T07F12.4 H01G02.3 sue-1 DH11.5 F07H5.4 F21D12.3 fbxl-1 nlp-13 sol-1 cest-26 flp-9 nlp-14 kin-1
dmsr-1 clip-1 aexr-3 kcnl-1 lec-3 saeg-1 mgl-3 jph-1 jip-1 tom-1 clh-2 unc-2 vhp-1 dyn-1 cccp-1 rskn-2 dop-2 bug-1 qui-1 npr-2 unc-7 K05F1.6 glb-25 H10E21.5 ncx-4
sbt-1 rpy-1 arrd-6 lin-14 cab-1 rgs-6 ncs-2 W05H12.1 pghm-1 nssp-70 inx-1 hda-4 dmsr-8 egl-21 F10E7.9 C34F6.10 trp-2 xbx-5 unc-43 trk-1 hlh-30 K02A6.3 unc-9 mfsd-6 rab-3
gpcp-1 jnk-1 pde-3 T13H5.1 T28D6.5 pde-4 Y54G2A.26 egl-19 nhr-1 dgk-1 sem-4 klp-4 aat-5 R13H4.5 unc-53 abts-3 pdfr-1 unc-79 nfki-1 ckr-2 F19C6.3 nhr-88 syd-1 arrd-17 pll-1
